Organism: Homo sapiens
Source: Harmonizome dataset HMDB Metabolites of Enzymes
Set type: metabolite
Association: protein-metabolite associations by manual literature curation
Measurement: association by literature curation

Genes (77):
- ABCB4 (ATP binding cassette subfamily B member 4)
- APOA5 (apolipoprotein A5)
- ARFGAP1 (ARF GTPase activating protein 1)
- ATP10A (ATPase phospholipid transporting 10A (putative))
- ATP10B (ATPase phospholipid transporting 10B (putative))
- ATP10D (ATPase phospholipid transporting 10D (putative))
- ATP11A (ATPase phospholipid transporting 11A)
- ATP11B (ATPase phospholipid transporting 11B (putative))
- ATP11C (ATPase phospholipid transporting 11C (ATP11C blood group))
- ATP8A1 (ATPase phospholipid transporting 8A1)
- ATP8A2 (ATPase phospholipid transporting 8A2)
- ATP8B1 (ATPase phospholipid transporting 8B1)
- ATP8B2 (ATPase phospholipid transporting 8B2)
- ATP8B3 (ATPase phospholipid transporting 8B3)
- ATP8B4 (ATPase phospholipid transporting 8B4 (putative))
- ATP9A (ATPase phospholipid transporting 9A)
- BDH1 (3-hydroxybutyrate dehydrogenase 1)
- CEPT1 (choline/ethanolamine phosphotransferase 1)
- CHKA (choline kinase alpha)
- CHPT1 (choline phosphotransferase 1)
- CLC (Charcot-Leyden crystal galectin)
- LCAT (lecithin-cholesterol acyltransferase)
- LPCAT1 (lysophosphatidylcholine acyltransferase 1)
- LPCAT2 (lysophosphatidylcholine acyltransferase 2)
- LPCAT3 (lysophosphatidylcholine acyltransferase 3)
- LRAT (lecithin retinol acyltransferase)
- LYPLA1 (lysophospholipase 1)
- LYPLA2 (lysophospholipase 2)
- MOGAT2 (monoacylglycerol O-acyltransferase 2)
- PCTP (phosphatidylcholine transfer protein)
- PCYT1A (phosphate cytidylyltransferase 1A, choline)
- PCYT1B (phosphate cytidylyltransferase 1B, choline)
- PEBP1 (phosphatidylethanolamine binding protein 1)
- PEBP4 (phosphatidylethanolamine binding protein 4)
- PEMT (phosphatidylethanolamine N-methyltransferase)
- PITPNA (phosphatidylinositol transfer protein alpha)
- PITPNB (phosphatidylinositol transfer protein beta)
- PITPNM1 (phosphatidylinositol transfer protein membrane associated 1)
- PITPNM2 (phosphatidylinositol transfer protein membrane associated 2)
- PITPNM3 (PITPNM family member 3)
- PLA2G10 (phospholipase A2 group X)
- PLA2G12A (phospholipase A2 group XIIA)
- PLA2G12B (phospholipase A2 group XIIB)
- PLA2G15 (phospholipase A2 group XV)
- PLA2G1B (phospholipase A2 group IB)
- PLA2G2A (phospholipase A2 group IIA)
- PLA2G2C (phospholipase A2 group IIC)
- PLA2G2D (phospholipase A2 group IID)
- PLA2G2E (phospholipase A2 group IIE)
- PLA2G2F (phospholipase A2 group IIF)
- PLA2G3 (phospholipase A2 group III)
- PLA2G4A (phospholipase A2 group IVA)
- PLA2G4B (phospholipase A2 group IVB)
- PLA2G4C (phospholipase A2 group IVC)
- PLA2G4D (phospholipase A2 group IVD)
- PLA2G4E (phospholipase A2 group IVE)
- PLA2G4F (phospholipase A2 group IVF)
- PLA2G5 (phospholipase A2 group V)
- PLA2G6 (phospholipase A2 group VI)
- PLB1 (phospholipase B1)
- PLCD3 (phospholipase C delta 3)
- PLD1 (phospholipase D1)
- PLD2 (phospholipase D2)
- PLD3 (phospholipase D family member 3)
- PLD4 (phospholipase D family member 4)
- PLD6 (phospholipase D family member 6)
- PLSCR1 (phospholipid scramblase 1)
- PLSCR2 (phospholipid scramblase 2)
- PLSCR3 (phospholipid scramblase 3)
- PLSCR4 (phospholipid scramblase 4)
- PLSCR5 (phospholipid scramblase family member 5)
- PLTP (phospholipid transfer protein)
- PNPLA6 (patatin like domain 6, lysophospholipase)
- PTDSS1 (phosphatidylserine synthase 1)
- SCGB1A1 (secretoglobin family 1A member 1)
- SGMS1 (sphingomyelin synthase 1)
- SGMS2 (sphingomyelin synthase 2)

Gene list: PC(22:5(4Z,7Z,10Z,13Z,16Z)/22:2(13Z,16Z))
Link: http://www.hmdb.ca/metabolites/HMDB08678
